# NADPH binding (GO:0070402)

Organism: Mus musculus
Source: miEAA, GO Annotations indirect mature

microRNAs (33):
- mmu-miR-329-3p
- mmu-miR-694
- mmu-miR-297a-5p
- mmu-miR-199a-3p
- mmu-miR-124-3p
- mmu-miR-362-3p
- mmu-miR-466i-3p
- mmu-miR-129-1-3p
- mmu-miR-146b-5p
- mmu-miR-3064-5p
- mmu-miR-382-5p
- mmu-miR-324-3p
- mmu-miR-136-5p
- mmu-miR-335-3p
- mmu-miR-1264-3p
- mmu-miR-450b-3p
- mmu-miR-1941-5p
- mmu-miR-466i-5p
- mmu-miR-129-2-3p
- mmu-miR-9-5p
- mmu-miR-3087-3p
- mmu-miR-1892
- mmu-miR-129-5p
- mmu-miR-146a-5p
- mmu-miR-466l-5p
- mmu-miR-466d-5p
- mmu-miR-292a-5p
- mmu-miR-3470b
- mmu-miR-3085-3p
- mmu-miR-3104-3p
- mmu-miR-466k
- mmu-miR-199b-3p
- mmu-miR-290a-5p
